Organism: Drosophila melanogaster
Source: FlyBase phenotype annotations (phenotypic class, or the anatomical structure affected)

Genes whose perturbation gives this phenotype (21):
- pat (patchytergum): pat<1> (anterior)
- Efa6 (Exchange factor for Arf 6): Efa6<f03479> (female) PMID:25933381
- Asx (Additional sex combs): Asx<P1> PMID:10394912
- trx (trithorax): trx<JY21> (male) PMID:10224264; trx<M17> (male) PMID:10224264; trx<Z32> (male) PMID:10224264; 7 more
- lgh (longhaired): lgh<1>
- Sxl (Sex lethal): Sxl<M12> (male) PMID:20837995
- Fili (Fish-lips): Fili<f04573> (female) PMID:25933381
- kkv (krotzkopf verkehrt): kkv<c06225> (female) PMID:25933381
- Utx (Utx histone demethylase): Utx<Δ> (male) PMID:23900545
- bab1 (bric a brac 1): bab1<D1> (female) PMID:11973274
- egh (egghead): egh<5> PMID:4631596; egh<1> PMID:4631596
- Prosbeta6 (Proteasome beta6 subunit): Prosβ6<1.tSa> PMID:8415617
- CTCF (CTCF): CTCF<R15.4> PMID:17805343; CTCF<GE24185> PMID:17805343; CTCF<P35.2> PMID:17805343; 2 more
- gpp (grappa): gpp<61A> (male) PMID:15371351
- Glut1 (Glucose transporter 1): Glut1<d05758> (female) PMID:25933381
- bab2 (bric a brac 2): bab2<E1> (female) PMID:11973274; bab2<E3> (female) PMID:11973274; bab2<D1> (female) PMID:11973274
- Pcl (Polycomblike): Pcl<1> PMID:6813190; Pcl<3> PMID:6813190
- sub (subito): sub<Dub> (heat sensitive) PMID:8005447
- Abd-B: Abd-B<S2> (male) PMID:28305557; Abd-B<S5> (male) PMID:28305557; Abd-B<S8> (male) PMID:28305557; 10 more
- pns (pinstripe): pns<c04511> (female) PMID:25933381
- tfc (triforce): tfc<e00088> (female) PMID:25933381

Phenotype: abdominal tergite 5
Any abdominal tergite (FBbt:00004476) that is part of some abdominal segment 5 (FBbt:00000026).
Identifier: FBbt:00004794
Parent terms: is a abdominal tergite; part of adult abdominal segment 5
